# r9 part of spinal vestibular nucleus

Organism: Mus musculus (genes given as human orthologs)
Source: Harmonizome dataset Allen Brain Atlas Adult Mouse Brain Tissue Gene Expression Profiles
Set type: tissue
Association: gene-tissue associations by differential expression of gene across tissues
Measurement: gene expression by in situ hybridization

High expression (589):
SPATA22, SKA1, LOC100129361, H2AZ1, STK4, EBF1, TIMM17A, AK8, CTSK, ZKSCAN2, SPZ1, HOXB5, TCAF2, UBAC1, PTPN7, NT5DC1, STAT5A, URGCP, F2RL2, ACBD6, CD177, SHLD2, AKR1C4, MTUS2, CBLIF,
HOXB6, ENTPD5, GIMAP6, CBX1, LRIG2, PAX8, ERICH6, CREB3L2, LIAT1, HOXA5, ZBTB49, EBF3, PSMD7, CHID1, CTSB, KRT81, CHRNB1, SH2D4A, SLC6A16, GGN, NFAM1, PCDHB2, DEF6, SARS1, SPATC1L,
IL36B, SPIDR, OR52J3, UACA, TOPORS, PFKFB3, CAMTA1, TBCB, UPP1, USP31, CYP2R1, ROBO4, DPP9, OLR1, SPMIP3, SHROOM2, PRRG3, CNTD1, ACSF3, VWA5B2, ASXL2, PGLYRP1, NLRP10, DNTTIP2, PIGQ,
NDUFA12, SHC4, SACK1A, NUDT17, LEPROTL1, PTPRCAP, MRRF, VEGFA, GYPC, PRR32, RHOD, IWS1, TCP11X2, MRPS6, GCC2, STK39, GULP1, CALML4, PTGFR, ARHGAP9, MRTO4, ATXN2, MZT1, HOXC6, GFUS,
ADAM32, FBXO24, HSD17B1, WFDC9, MIGA1, PBRM1, POLM, ESPNL, GAS2, TSPYL4, RNF157, WDR41, RNF103, SLC9A1, DNTTIP1, HEG1, LIMK2, HOXA2, GNA13, ABCA5, PIPOX, B2M, ACOX2, KCNA7, TRPM2,
HSP90AB1, KMT2B, GEN1, ARFGEF1, DRG1, SCX, LYG1, SLC39A4, TEN1, SALL3, OARD1, NAT9, GKN1, FOXI2, ADAMTS5, TIMM9, IL17D, CD82, IGFBP3, HOXC4, APOE, BCL2L15, TC2N, AHCYL1, OR13D1,
ATP9A, VDAC1, NPHS2, KRT5, LAMB1, ABCB8, BGN, RILP, PKD1L3, MSH4, PNLIPRP1, MAPRE3, UBA1, GPX5, E2F4, STPG3, MIDEAS, FASTKD1, TOR1AIP1, TSPO, GSTO1, DRAM2, VPREB3, FGF12, MORC4,
SYNE4, CEP70, SCRN2, STK35, FBXO31, TRNAU1AP, TRIM2, KIAA2013, ITGBL1, C12orf71, ARK2N, FZD4, NRM, TMEM181, HARS2, KL, PLIN4, HUS1, MAT1A, NEK4, IL33, SCN11A, MARCHF3, PBK, OR51T1,
ALMS1, RMDN3, EIF3E, MPZ, PNCK, MRM1, ZKSCAN1, DLX3, ARHGEF6, MED28, MMRN2, TBC1D5, ZAN, NAP1L2, TAF2, PSMD4, INO80C, TMEM171, LOC100130301, UGT2A3, MBD3L1, CA13, STAB2, SVOPL, TNFSF13B,
HERC6, NOL8, MAP7D1, HABP4, GHITM, CENPK, LPAR6, MTA3, FOLR1, GLUD1, TRIM60, FLVCR2, RBMX, PHF21A, SLC43A1, RSAD1, VPS37A, USP25, ARHGAP30, ACTR10, ATP6V1G1, ZBTB40, SMIM3, PKN3, CHLSN,
CHRNE, IKBIP, TSHZ1, SVEP1, PPHLN1, DIS3L, KCNK5, LGALS3BP, ASAH1, NR1D2, ADH1C, HAUS7, UBAP1, KRT26, ING1, PYGO2, SEMA6B, TSPAN3, UBQLN1, HTR2C, TRAF2, PHOX2B, GDI2, SLC12A9, TEX12,
ERMAP, C1orf116, KIAA0930, TICAM2, ANKRD60, SLC34A1, INPP5B, RPL4, OSBPL1A, RPS4Y1, LIPE, WNT16, CCDC181, STRA6, SSRP1, HOXC9, TMEM11, KYAT3, SLC47A1, MYBL1, TMEM208, ABCA3, PCDHB15, ALDOA, PCDHB3,
IL17F, PGAP3, COIL, TEAD1, SOX14, EBNA1BP2, CYTH1, EP400, MMP28, ADGRE5, ESM1, SAR1B, H2AJ, CHMP2B, PPP2R1A, PDK4, ERI2, PGPEP1, MISP, PARP9, TAS2R46, TAAR9, ISY1-RAB43, CCDC82, FIZ1,
DHX38, LYAR, TAF15, ALDH7A1, TAS2R41, IFT88, GSC, SLC16A9, DELE1, FBXW2, EML4, BST1, TSC1, MMP2, ACADSB, TRDMT1, SLAIN1, CNOT11, TLR5, BEGAIN, DSG1, RBL2, TRIM56, TRPC7, AHNAK,
SLC35B3, ARL9, GDPD4, YAE1, DNAJC18, PLK1, FAM120A, RPL7A, SLC22A8, RAB11B, MED23, RPL6, ATXN1, ZNF518A, SLC25A30, SDCBP2, CHMP4C, SERINC1, POLG2, MGAT5B, PRKCQ, SLC25A36, CIMIP2B, RXFP4, TMT1A,
RNF4, KANSL3, TRAK1, EFCAB14, EAF1, LCOR, ZMYND19, LOC101929469, CCR9, ENPP2, SEC24C, ITGB1BP2, FNDC3A, MXRA8, SERPIND1, PRKAA2, TAOK3, CALU, ABCC1, FBXO28, TNNI2, IQSEC3, HELB, CENPU, SNRPA1,
FMOD, NMU, SSTR5, RPS19BP1, FETUB, KIF13B, BAZ1B, UBTD1, APLP2, DDIT4, HMGCL, DYNLT2B, OSR1, PLA2G12A, NDUFS1, ATP6V1C1, CARD19, ALDH1A2, TAF4B, CORO6, MED30, THUMPD2, TLE5, RETREG3, SMIM24,
GPR21, CCL22, GIGYF1, SPAST, LARP4B, ARID1A, ACADL, CLTRN, GABRA3, SOD3, TFPT, NECTIN4, WFDC2, GP1BA, UBXN7, ACHE, TRPV4, TNFSF12, LYSMD2, SCARA5, KLHDC7A, TSACC, MSX1, RASAL3, HNRNPH2,
UBL3, ENTPD7, CRB2, UCK2, STEAP1, SYDE1, C1orf216, PAK4, TADA2A, GMNN, PSIP1, LSP1, SLC13A3, LYZL6, IDO1, TKFC, ITPKB, TCERG1L, THBD, CLDN18, PNKD, RGS10, ARHGAP35, DESI2, PDHA1,
SLC27A1, ACAA2, SALL2, NDOR1, CAB39L, WDR35, TSG101, TTC24, SSTR3, MICU3, OAS3, DOK1, BCLAF1, DOCK7, MGRN1, ACKR4, PKN2, ACSS2, TMCO5A, HMGCLL1, DMAP1, C3orf62, PROX2, FRMPD1, CNNM3,
CFAP300, TTC33, SPATA20, ING5, OR51A7, KICS2, SPOCK1, CHD4, TNRC18, PAPOLB, ATP7A, TRMO, CDKN2AIP, VAMP8, ECE1, ATP1B3, CDH26, COX7A1, TMEM205, NUBP1, STK36, CAPN5, DNAJC9, TRIM29, RBP3,
XKR8, ITFG1, RIGI, TSSK2, MMP25, CDC42BPG, RNF133, NFE2L1, MIER3, ZNF354C, MLF1, DIDO1, HSPA4L, TRIP4, ADAP2, CLN8, ATP5F1D, RCBTB2, CAPG, STK11, SKIDA1, LIG1, MMUT, LPCAT2, ADAMTSL3,
KRT73, F2RL3, SQSTM1, CAVIN4, SKP1, ARSI, ZBTB26, IKBKG, SNRPD1, DDA1, OSBPL9, ASCC3, KLF3, OR1L8, ALS2CL, SART1, LDAF1, PLA2G5, HPD, TINAG, PAX7, MPP1, CTNNAL1, OR51E1, SLC45A4,
TRIM31, PAIP2, FNDC3B, SUPT16H, PGS1, JPT2, HP, DDX17, ABCA6, ARL13B, LASP1, CNFN, FOXP3, EFEMP1

Low expression (610):
HSD17B10, GUF1, GPS1, FGF16, LRRTM4, USE1, LIX1, DYNC1LI1, SETD4, TRIT1, OR10P1, CYC1, GBP5, HEY1, DCSTAMP, WWP2, IL18BP, PRR23A, VPS26A, MIS12, FBXO8, EMX2, TAF7L, RCHY1, SOX9,
SNTG2, MTFR1L, TMEM183A, PLPP2, DR1, MCRIP1, HERC1, VGLL2, SFXN3, ERGIC1, EIF5A, FGF3, DNAJC10, TMEM38A, ROPN1L, WDR5, TBC1D13, GRN, LARS2, TLE3, C11orf96, FAM180A, TGIF2, TMEM40, TRPT1,
LIF, SLC38A7, ZNF296, CNOT1, BTAF1, FLAD1, P4HA1, BBS4, PRMT6, ELF1, ZNF410, NPEPPS, GPR50, NACC1, PDCD6, EXOSC7, PSMB4, SUPT5H, SCP2D1, ARID1B, SPCS1, SELENOW, ERCC8, PLPPR5, SLC44A5,
PTRH2, GJB4, TUBGCP6, USP4, RGS14, DYM, NEIL1, PNMA2, EHHADH, PKM, SLC25A43, CCNL1, FTSJ3, ELF2, KBTBD2, USP16, BARX2, RFC3, RGR, ERN1, PELI1, CYP46A1, TMEM54, ADAMTS15, TRAFD1,
ARG2, SLC22A3, ATAD1, UPB1, FAM110A, LRAT, ST6GAL2, FMC1, MFSD6L, EIF2S1, CNGA2, ANGEL2, ATP11B, IVNS1ABP, NEDD8, AIRIM, FAM135A, IL4I1, SSR3, GMEB1, BACE2, IKZF4, MIEF2, RTL6, CERT1,
TBCK, PKHD1L1, LTK, DNAJC15, VTI1B, RNASE2, RAB24, TMCO6, N4BP1, MN1, KBTBD4, GALNT18, MYG1, GATA6, HBS1L, ATM, AKNAD1, EDAR, SELENOK, PTGS2, ZDHHC4, HOMER2, RNASEK, C1orf185, DVL1,
SEC13, GNAO1, PRSS45P, SAYSD1, CDPF1, ZIC4, CHMP6, RAB11FIP3, FBXO45, UBE2K, CRADD, FGD5, SERBP1, KEL, USP46, REST, ABHD16A, APBB3, PDE8B, MARCHF6, EEF1B2, CCNB2, FKBP3, MYCBP, GNG4,
TBC1D8, NEXN, PIERCE2, CRYL1, SLC26A4, BRMS1L, PRR12, FIBP, PKIA, PHLDA1, RPS21, IRAK1BP1, FABP1, INCA1, FCRLA, FBXW11, NFU1, BORCS5, B3GALNT1, TPGS2, ARMCX2, NSF, MTMR9, SLC30A8, ZNF689,
TMED1, OR52B2, SLC1A2, GABRB2, C2CD4C, PSAPL1, GRAMD1A, PPP1R11, ZNF180, VKORC1, RNF121, GNAT2, RTCB, BEX1, POLB, ASB1, TMEM204, ACTG1, NOB1, CRY2, RAC3, PTGER2, KIF18A, HECW2, LOC102723899,
APOB, SYNGR1, CYTH2, FERRY3, TXNRD2, SLIT3, CYP11A1, SLC22A13, CMTR1, SLC39A2, ATG13, APBA3, NHLRC2, PXDN, ST18, MYNN, DDB2, XYLT2, CAV3, DCTN3, UPF3B, CPA3, SHROOM1, TCF15, VIPR2,
CORT, PGLS, SEMA4A, RAB11FIP4, KTI12, XPC, SLC39A10, HAPSTR1, ATP5PD, IL2RA, PUSL1, PHF13, BAP1, ADIPOQ, TMEM200A, RPGR, TCTA, NAT8B, CBFA2T3, P2RX1, ELL3, UQCRC1, CACTIN, ZNF697, SUPV3L1,
IL13RA1, SDK2, TGFBR1, PANK1, AKT2, DUSP19, SCARF2, ADNP2, DNAH14, FYN, KISS1, KLHL20, EIF3L, LRRC41, SYDE2, CMSS1, PTH, COMT, VAMP2, PCBP4, FMO2, SMPDL3A, LMAN2L, CDC42EP2, SLC6A3,
TNR, DNAJC14, BTBD7, ZBTB2, CIDEA, TMEM121, PRSS50, SLC41A2, STX5, RAB6A, ENTPD8, B3GALT2, COL6A2, EFCAB5, KCNA4, CNTNAP3, TVP23B, OR51F2, TRIM39, SMURF2, DAB1, CNOT3, PRDX2, CCDC28A, MAP9,
RIMS4, ACYP1, ZNF169, CYBB, TRMT10C, OR6S1, UBE2A, FCER1A, TRPS1, TSPAN31, MCL1, UQCC2, PACSIN1, CHAF1B, TMBIM6, SAMD4B, HDDC3, TGDS, HOOK1, DHX30, RPL22, VAMP3, DNAJB11, MRPL48, GAL3ST1,
RIC8B, BTG3, ENOX1, TRIM47, YDJC, ZNF286A, SFXN2, RAG2, ZMYND11, CAMSAP2, ARL5C, MRPL17, POT1, GIPC1, FRAT1, AGO3, COMMD10, RPAP3, UPK3BL1, SLC6A6, SLC25A42, LIN37, ATP6V1E1, R3HDM2, OXSM,
OR52I2, DOHH, ANAPC4, TNFRSF17, CASP6, TNFSF15, HRAS, LMBRD1, SPRED1, ALDH18A1, RUNX2, C21orf91, ENOPH1, MED11, TRMT2A, SENP2, FIBIN, EZR, GOT1L1, ATP6V0D1, CHMP1B, FLRT1, ANAPC7, NPB, PEX12,
APEX2, CCNYL1, SYCE3, GUK1, AGER, KDM5B, GRIP1, IL27RA, SMAD9, AAAS, SYT14, SERP2, DCAF12, CHURC1, CA4, ARHGAP21, SGCE, BANK1, ORAI1, SECTM1, EGF, GPC4, ANKRD17, LMBR1, MCM4,
CEACAM20, GCNT1, SENP6, IYD, AMMECR1L, SBDS, ACAD10, CNIH3, CSNK1E, CCDC17, FIS1, TEPSIN, TSPAN32, SEMA3C, FUNDC2, PIAS4, CEP128, CACNG1, KPNA3, AK4, CFAP157, IL4, WT1, MICAL2, NGF,
ERCC1, IFT56, PFKM, NRAP, NR2C1, SDK1, NANOG, EFCAB6, DCTN6, MACIR, CNIH2, MRPL35, TRAIP, THOC3, TMEFF2, UBALD2, AP3M2, B3GNT7, CEBPA, TNPO2, STRAP, UBE2H, UNC45A, ZNF280D, SPRYD3,
PAFAH1B2, MANSC1, CFP, TBPL2, RNF111, DGKG, TP53INP1, LACTB2, PPEF2, TUBGCP3, MTTP, CHIT1, SETBP1, BTN2A2, WASHC5, GPR33, IL20RB, ZNF790, CD247, MYO15A, GHRL, PPRC1, ASXL3, C19orf53, PM20D2,
VPS18, SHPK, VCF1, NCF4, SERAC1, ZNF281, POPDC3, UNKL, PLIN5, DNAJA4, DDX24, GGPS1, TMPO, WDR45B, TRIM21, MRPL4, VAMP4, BET1L, ASPSCR1, SULF2, NOPCHAP1, SLCO6A1, TUBGCP5, TXNDC11, MIOS,
LLPH, TFCP2L1, RTN1, GPAT3, ZC3HAV1, AHRR, RAD54L, ERP44, MADD, PHTF2, MYO3B, WIPF1, DTX2, MAU2, FASTKD5, PIK3C2G, RAB1A, RPL19, EIF2B2, UFL1, ADAMTS18, ERC2, HCRT, EGFL7, SIM2,
IFT38, PSMD3, LLGL2, GRK6, MGAT4C, SNU13, SETX, OR4Q3, HSF2BP, RHAG, TEKT3, NTSR2, ANK3, TSGA13, PCDHA6, FGA, PSTPIP1, YWHAG, KCNJ2, SIRT1, PIWIL2, ENDOU, HAUS6, ERO1B, WDSUB1,
FANCI, UBQLN3, GTF3C2, NDC1, BOD1, STXBP2, VEZF1, SLC6A7, CCT5, RAPGEF6, RRP7A, POGLUT2, ARL2BP, SSBP1, MAD2L1BP, BLK, SPATS2L, DYNLRB1, RAP2A, BROX, PRMT7, PIANP, ONECUT2, RANBP9, EDEM3,
TRMT44, LIPG, LOC100505767, PDC, RIPK3, CNPY4, EXOC4, TRAPPC14, TMIGD1, GAMT
